Set: purine ribonucleotide metabolic process (GO:0009150)
Species: Caenorhabditis elegans
Database: WormEnrichr library Coexpression Predicted GO Biological Process 2018
Set type: genes predicted for the term from their co-expression with genes already linked to it

Genes (117):
acl-6 act-2 apc-1 asb-1 bath-42 C17G10.1 cas-2 cdk-1 cfp-1 cid-1 cku-70 coh-3 cpsf-3 crml-1 cua-1 czw-1 ddb-1 ddx-17 drp-1 dscc-1 edc-3 eif-2A elpc-4 eri-1 eri-5
F19B6.1 F26F2.7 F40F8.11 F56F11.4 fsn-1 fzo-1 gld-3 got-2.1 gpd-1 gtf-2H2C him-17 hira-1 hpr-17 htp-3 ima-1 imb-2 isw-1 isy-1 lex-1 lmn-1 mans-1 mcm-4 mcm-7 mec-15 metl-1
mett-10 mlh-1 mre-11 msh-2 mtcu-1 mtr-4 mus-101 mut-14 mut-7 nasp-2 nfi-1 nol-9 npp-10 npp-15 npp-19 npp-22 npp-5 npp-6 nrde-1 nrde-4 nse-4 orc-5 parg-1 pas-5 pash-1
patr-1 pcn-1 pgap-1 pgs-1 pigo-1 plk-1 pold-1 prmt-1 prp-31 psf-1 rad-51 ran-1 rba-1 rfc-4 row-1 rpa-1 rpa-2 rpn-10 rpn-11 rpn-5 rpt-2 rsp-7 sel-10 shq-1 skp-1
slc-17.2 smg-3 spt-16 sun-1 T16G12.6 tbg-1 tbp-1 tftc-3 tim-1 tpp-2 tsen-54 tsp-12 ubc-7 ubq-1 usip-1 Y38A10A.7 zen-4
